Set: promoter
Species: Homo sapiens
Database: Harmonizome dataset Phosphosite Textmining Biological Term Annotations
Set type: biological term
Association: protein-biological term associations by occurrence of biological term in abstracts of publications describing phosphosite on protein
Measurement: association by text-mining

Genes (385):
AATF, ABL1, ACACA, ACE, ADAM17, AICDA, AIRE, AK7, AKT1, AKT2, APP, AR, ARHGAP35, ATF1, ATF2, ATF7, ATM, BACH1, BAD, BANP, BCKDHA, BCL2, BCL2L11, BCL6, BLVRA,
BRCA1, CACNA1C, CASK, CASP1, CCND1, CCT2, CD44, CDC7, CDH5, CDK1, CDK2, CDK5, CDK9, CDKN1B, CEBPA, CEBPB, CEBPE, CHEK1, CHEK2, CHUK, CIITA, CLOCK, CREB1, CREBBP, CREM,
CRK, CRKL, CRTC2, CRY1, CSF1R, CSF2RB, CTBP1, CTCF, CTNNB1, CTNND1, CUX1, DAB1, DAXX, DDR2, DDX5, DLX5, E2F1, E2F4, EGFR, EIF4EBP1, ELAVL1, ELF1, ELF4, ELK1, ELK4,
EN2, ENG, EP300, ERBB2, ERF, ERG, ESR1, ESR2, ETS1, ETS2, ETV1, ETV5, EZH2, FES, FLI1, FOS, FOXA2, FOXM1, FOXO1, FOXO3, FYB1, GATA1, GATA3, GATA4, GATA6,
GHR, GLIS2, GRB10, GSK3A, GSK3B, GTF2A1, GTF2B, GTF2I, H2AX, H2BC15, H2BC3, H3-3A, H3-3B, H3C1, HCLS1, HDAC2, HDAC4, HDAC5, HDAC7, HDAC9, HES1, HLTF, HMGA1, HMGA2, HMGN1,
HNF1A, HNF4A, HSF1, HSF4, ID2, IFNAR2, IFNGR1, IKBKB, IKZF1, IL6ST, INSR, IRF2, IRF2BP2, IRF3, IRF5, IRF7, IRF8, IRS1, ITGB1, ITGB3BP, JAK1, JAK2, JUN, JUNB, JUND,
KAT5, KIT, KLF1, KLF4, KLF5, LAT, LCP2, LEPR, LIFR, LIME1, LIPE, LPIN1, LRATD1, MAF, MAF1, MAFA, MAP2K1, MAP2K2, MAP2K3, MAP2K4, MAPK1, MAPK14, MAPK15, MAPK3, MAPK8,
MAPK9, MAPKAPK2, MAX, MAZ, MBD4, MCC, MCL1, MDM2, MECP2, MED1, MEF2A, MEF2C, MET, MITF, MTOR, MXD1, MYB, MYBL2, MYC, MYLK, MYOCD, MYOD1, NACA, NANOG, NCOA3,
NCOR1, NCOR2, NEK9, NEUROD1, NF2, NFATC1, NFATC4, NFE2L1, NFKB1, NFKB2, NFKBIA, NKX2-1, NME2, NOS3, NPAT, NPM1, NR1D1, NR1H2, NR1H3, NR1H4, NR1I2, NR2C2, NR2F6, NR3C1, NR4A1,
NR4A2, NR5A1, NR5A2, NRL, NUAK1, OSBP, OSMR, PA2G4, PAK1, PAX6, PCBP1, PDCD4, PDE4A, PDGFRB, PDLIM2, PDX1, PECAM1, PFKFB2, PGR, PHB1, PHF8, PIAS1, PIM1, PLCG1, PLD1,
PLN, PNPLA2, POLR1G, POLR2A, POU1F1, POU3F2, POU4F1, PPARG, PPARGC1A, PPP1CC, PPP2CA, PRKAA1, PRKAA2, PRKACA, PRKCB, PRKCD, PRKCQ, PRKCZ, PRKD1, PRKG2, PRL, PRLR, PSEN1, PTEN, PTK2,
PTK2B, PTPN18, PTPN7, RACK1, RAF1, RAP1B, RARA, RASSF1, RB1, REL, RELA, RET, RIGI, RPS6, RPS6KA1, RPS6KA3, RPS6KA5, RPS6KB1, RRN3, RUNX1, RUNX2, RXRA, SATB1, SET, SFN,
SGK1, SH2D3A, SH3BP2, SHC1, SIAH2, SIK1, SKAP1, SMAD1, SMAD2, SMAD3, SMAD4, SMAD5, SMAD6, SMAD7, SMAD9, SMARCD3, SNAI1, SNAI2, SNCA, SNW1, SP1, SP3, SP7, SPHK2, SPI1,
SPP1, SRC, SREBF1, SREBF2, SRF, STAR, STAT1, STAT2, STAT3, STAT4, STAT5A, STAT5B, STAT6, STMN1, TAB2, TAF7, TAL1, TBC1D4, TBK1, TBL1X, TBL1XR1, TBX2, TBX21, TCEAL1, TCF3,
TEAD1, TEAD4, TEC, TFAP2A, TGFBR1, TLR3, TLX1, TNK2, TOP2A, TOPBP1, TP53, TP63, TP73, TRIM21, TRIM28, TRPC6, TRPV4, TTK, TTYH2, TUBGCP6, UBE2R2, UHRF1, USF1, VCP, VDR,
WDR77, WWOX, YAP1, YBX1, YWHAB, YY1, ZAP70, ZNF148, ZNF692, ZNHIT1
